Organism: Homo sapiens
Source: Harmonizome dataset DGIdb Drug Targets 2026
Set type: drug
Association: protein-drug associations by data aggregation and curation
Measurement: association by data aggregation

Genes (30):
- ATP2C1 (ATPase secretory pathway Ca2+ transporting 1)
- KCNK16 (potassium two pore domain channel subfamily K member 16)
- KCNK18 (potassium two pore domain channel subfamily K member 18)
- CACNA1S (calcium voltage-gated channel subunit alpha1 S)
- KCNK2 (potassium two pore domain channel subfamily K member 2)
- KCNA1 (potassium voltage-gated channel subfamily A member 1)
- MC1R (melanocortin 1 receptor)
- GLRA1 (glycine receptor alpha 1)
- KCNK9 (potassium two pore domain channel subfamily K member 9)
- KCNK3 (potassium two pore domain channel subfamily K member 3)
- KCNK10 (potassium two pore domain channel subfamily K member 10)
- GLRB (glycine receptor beta)
- CYP2E1 (cytochrome P450 family 2 subfamily E member 1)
- GRIA1 (glutamate ionotropic receptor AMPA type subunit 1)
- GABRA1 (gamma-aminobutyric acid type A receptor subunit alpha1)
- GABRQ (gamma-aminobutyric acid type A receptor subunit theta)
- GABRE (gamma-aminobutyric acid type A receptor subunit epsilon)
- GABRG1 (gamma-aminobutyric acid type A receptor subunit gamma1)
- GABRD (gamma-aminobutyric acid type A receptor subunit delta)
- GABRB3 (gamma-aminobutyric acid type A receptor subunit beta3)
- GABRB1 (gamma-aminobutyric acid type A receptor subunit beta1)
- GABRG2 (gamma-aminobutyric acid type A receptor subunit gamma2)
- GABRP (gamma-aminobutyric acid type A receptor subunit pi)
- GABRB2 (gamma-aminobutyric acid type A receptor subunit beta2)
- GABRG3 (gamma-aminobutyric acid type A receptor subunit gamma3)
- GABRA4 (gamma-aminobutyric acid type A receptor subunit alpha4)
- GABRA6 (gamma-aminobutyric acid type A receptor subunit alpha6)
- GABRA3 (gamma-aminobutyric acid type A receptor subunit alpha3)
- GABRA2 (gamma-aminobutyric acid type A receptor subunit alpha2)
- GABRA5 (gamma-aminobutyric acid type A receptor subunit alpha5)

Gene set: ISOFLURANE
An organofluorine compound that has formula C3H2ClF5O. (Chemical Entities of Biological Interest Ontology, CHEBI_6015)
Link: https://dgidb.org/results?searchType=drug&searchTerms=ISOFLURANE
